Organism: Homo sapiens
Source: Harmonizome dataset GO Biological Process Annotations 2015
Set type: biological process

Genes (61):
- ACR (acrosin)
- ADAM2 (ADAM metallopeptidase domain 2)
- ADAM20 (ADAM metallopeptidase domain 20)
- ADAM21 (ADAM metallopeptidase domain 21)
- ADAM30 (ADAM metallopeptidase domain 30)
- AKAP3 (A-kinase anchoring protein 3)
- AKAP4 (A-kinase anchoring protein 4)
- B4GALT1 (beta-1,4-galactosyltransferase 1)
- BSPH1 (binder of sperm protein homolog 1)
- CATSPER1 (cation channel sperm associated 1)
- CATSPER2 (cation channel sperm associated 2)
- CATSPER3 (cation channel sperm associated 3)
- CATSPER4 (cation channel sperm associated 4)
- CATSPERB (catsper channel auxiliary subunit beta)
- CATSPERD (catsper channel auxiliary subunit delta)
- CATSPERG (catsper channel auxiliary subunit gamma)
- CD46 (CD46 molecule)
- CD9 (CD9 molecule)
- CECR2 (CECR2 histone acetyl-lysine reader)
- CLGN (calmegin)
- DAZ2 (deleted in azoospermia 2)
- DNALI1 (dynein axonemal light intermediate chain 1)
- ELSPBP1 (epididymal sperm binding protein 1)
- FETUB (fetuin B)
- GNPDA1 (glucosamine-6-phosphate deaminase 1)
- HOXA10 (homeobox A10)
- HOXA11 (homeobox A11)
- HOXA9 (homeobox A9)
- HOXD10 (homeobox D10)
- HOXD11 (homeobox D11)
- HOXD9 (homeobox D9)
- HVCN1 (hydrogen voltage gated channel 1)
- IGSF8 (immunoglobulin superfamily member 8)
- IRAG2 (inositol 1,4,5-triphosphate receptor associated 2)
- IZUMO1 (izumo sperm-oocyte fusion 1)
- IZUMO1R (IZUMO1 receptor, JUNO)
- KCNU1 (potassium calcium-activated channel subfamily U member 1)
- LCN6 (lipocalin 6)
- MFGE8 (milk fat globule EGF and factor V/VIII domain containing)
- MST1R (macrophage stimulating 1 receptor)
- NPM2 (nucleophosmin/nucleoplasmin 2)
- OR10J1 (olfactory receptor family 10 subfamily J member 1)
- OR1D2 (olfactory receptor family 1 subfamily D member 2)
- OVGP1 (oviductal glycoprotein 1)
- PARK7 (Parkinsonism associated deglycase)
- RNASE10 (ribonuclease A family member 10 (inactive))
- SEC23IP (SEC23 interacting protein)
- SLC22A16 (solute carrier family 22 member 16)
- SLIRP (SRA stem-loop interacting RNA binding protein)
- SPA17 (sperm autoantigenic protein 17)
- SPAG1 (sperm associated antigen 1)
- SPAM1 (sperm adhesion molecule 1)
- TUBGCP3 (tubulin gamma complex component 3)
- UBXN8 (UBX domain protein 8)
- UMODL1 (uromodulin like 1)
- WDR48 (WD repeat domain 48)
- XKRY (XK related, Y-linked (pseudogene))
- ZP1 (zona pellucida glycoprotein 1)
- ZP2 (zona pellucida glycoprotein 2)
- ZP3 (zona pellucida glycoprotein 3)
- ZP4 (zona pellucida glycoprotein 4)

Gene list: single fertilization
The union of male and female gametes to form a zygote. (Gene Ontology, GO_0007338)
Link: http://amigo.geneontology.org/amigo/term/GO:0007338
